# chemical compound accumulation: decreased (guanosine phosphate)

Organism: Saccharomyces cerevisiae S288C
Source: Saccharomyces Genome Database phenotype annotations

Genes whose perturbation gives this phenotype (1):
- SPE1 (ornithine decarboxylase SPE1): null, classical genetics, nitrogen starvation, reduced levels of guanosine-X-phosphate, where X stands for mono-, di-, or triphosphate, in the nitr PMID:39117797

Parent terms: is a chemical compound accumulation: decreased
